microRNA set: protein deacetylation (GO:0006476)
Species: Homo sapiens
Database: miEAA, GO Annotations indirect mature

microRNAs (164):
hsa-let-7a-5p hsa-let-7c-5p hsa-miR-1-3p hsa-miR-1184 hsa-miR-1203 hsa-miR-1205 hsa-miR-1224-5p hsa-miR-124-3p hsa-miR-1247-3p hsa-miR-1252-5p hsa-miR-125a-5p hsa-miR-125b-5p hsa-miR-126-3p hsa-miR-128-3p hsa-miR-132-3p hsa-miR-133b hsa-miR-1343-5p hsa-miR-138-5p hsa-miR-140-5p hsa-miR-142-5p hsa-miR-143-5p hsa-miR-149-3p hsa-miR-149-5p hsa-miR-155-3p hsa-miR-155-5p
hsa-miR-17-3p hsa-miR-17-5p hsa-miR-181a-5p hsa-miR-181b-5p hsa-miR-181c-5p hsa-miR-1910-5p hsa-miR-192-5p hsa-miR-199a-5p hsa-miR-199b-5p hsa-miR-19a-3p hsa-miR-19b-3p hsa-miR-200c-3p hsa-miR-204-5p hsa-miR-206 hsa-miR-208a-5p hsa-miR-208b-5p hsa-miR-21-5p hsa-miR-210-3p hsa-miR-2113 hsa-miR-215-5p hsa-miR-216a-5p hsa-miR-217-5p hsa-miR-218-5p hsa-miR-22-3p hsa-miR-221-3p
hsa-miR-23b-3p hsa-miR-24-3p hsa-miR-2467-3p hsa-miR-26b-5p hsa-miR-29b-3p hsa-miR-29c-3p hsa-miR-302a-5p hsa-miR-302b-3p hsa-miR-30a-5p hsa-miR-30c-5p hsa-miR-3149 hsa-miR-3150a-3p hsa-miR-3151-5p hsa-miR-3154 hsa-miR-3158-5p hsa-miR-3160-3p hsa-miR-3175 hsa-miR-3179 hsa-miR-331-3p hsa-miR-335-5p hsa-miR-34a-3p hsa-miR-34a-5p hsa-miR-3606-3p hsa-miR-3678-3p hsa-miR-373-3p
hsa-miR-381-3p hsa-miR-3944-5p hsa-miR-421 hsa-miR-4265 hsa-miR-4267 hsa-miR-4282 hsa-miR-4296 hsa-miR-4322 hsa-miR-4447 hsa-miR-4472 hsa-miR-4474-5p hsa-miR-4476 hsa-miR-4487 hsa-miR-449a hsa-miR-449b-5p hsa-miR-4519 hsa-miR-4527 hsa-miR-4533 hsa-miR-4536-5p hsa-miR-455-3p hsa-miR-4667-5p hsa-miR-4668-5p hsa-miR-4676-5p hsa-miR-4686 hsa-miR-4700-5p
hsa-miR-4710 hsa-miR-4728-5p hsa-miR-4751 hsa-miR-4756-3p hsa-miR-4762-5p hsa-miR-491-5p hsa-miR-495-5p hsa-miR-5004-5p hsa-miR-5008-3p hsa-miR-5010-3p hsa-miR-505-5p hsa-miR-513a-3p hsa-miR-513c-3p hsa-miR-5190 hsa-miR-5193 hsa-miR-520c-3p hsa-miR-520h hsa-miR-543 hsa-miR-548at-5p hsa-miR-548c-3p hsa-miR-548m hsa-miR-558 hsa-miR-5586-5p hsa-miR-5694 hsa-miR-575
hsa-miR-587 hsa-miR-591 hsa-miR-6081 hsa-miR-615-3p hsa-miR-6499-3p hsa-miR-6503-5p hsa-miR-6516-5p hsa-miR-660-3p hsa-miR-671-5p hsa-miR-6731-5p hsa-miR-6737-3p hsa-miR-6742-5p hsa-miR-675-5p hsa-miR-6759-5p hsa-miR-6763-5p hsa-miR-6771-3p hsa-miR-6780a-3p hsa-miR-6783-5p hsa-miR-6785-5p hsa-miR-6796-5p hsa-miR-6825-5p hsa-miR-6856-5p hsa-miR-6876-5p hsa-miR-6883-5p hsa-miR-6889-3p
hsa-miR-7-5p hsa-miR-7106-5p hsa-miR-7157-3p hsa-miR-765 hsa-miR-766-5p hsa-miR-7855-5p hsa-miR-8085 hsa-miR-8089 hsa-miR-874-3p hsa-miR-9-5p hsa-miR-92a-3p hsa-miR-92b-3p hsa-miR-93-3p hsa-miR-939-5p
